Organism: Homo sapiens
Source: Enrichr library DisGeNET
Set type: genes associated with a disease
Resource: https://www.disgenet.org

Genes (13):
- PIEZO2 (piezo type mechanosensitive ion channel component 2)
- COL6A2 (collagen type VI alpha 2 chain)
- RPS6KA3 (ribosomal protein S6 kinase A3)
- FKBP14 (FKBP prolyl isomerase 14)
- PDGFRB (platelet derived growth factor receptor beta)
- RSPRY1 (ring finger and SPRY domain containing 1)
- ROBO3 (roundabout guidance receptor 3)
- ROR2 (ROR family WNT receptor 2)
- PLOD1 (procollagen-lysine,2-oxoglutarate 5-dioxygenase 1)
- SOX5 (SRY-box transcription factor 5)
- CLCF1 (cardiotrophin like cytokine factor 1)
- MYO18B (myosin XVIIIB)
- GBA1 (glucosylceramidase beta 1)

Gene list: Thoracolumbar scoliosis
